Acquired Immunodeficiency Syndrome
Homo sapiens, Harmonizome dataset CTD Gene-Disease Associations

A Human immunodeficiency virus infectious disease that results_in reduction in the numbers of CD4-bearing helper T cells below 200 per µL of blood or 14% of all lymphocytes thereby rendering the subject highly vulnerable to life-threatening infections and cancers, has_material_basis_in Human immunodeficiency virus 1 or has_material_basis_in Human immunodeficiency virus 2, which are transmitted_by sexual contact, transmitted_by transfer of blood, semen, vaginal fluid, pre-ejaculate, or breast milk, transmitted_by congenital method, and transmitted_by contaminated needles. Opportunistic infections are common in people with AIDS. (Human Disease Ontology, DOID_635)

Link: http://ctdbase.org/detail.go?type=disease&acc=MESH:D000163
Set type: disease
Association: gene-disease associations by manual literature curation
Measurement: association by literature curation

Genes (3):
IFNG, IFNA1, IL2
